Lactobacillus phage f-0303: curated Gene Ontology annotations
Source: UniProt-GOA
Evidence codes: IDA direct assay

lysozyme activity (molecular function, GO:0003796)
- Q71JA9 (lysozyme): enables, IDA PMID:14711630
